Organism: Homo sapiens
Source: Probes & Drugs

Targets (5):
- AXL (AXL receptor tyrosine kinase): biochemical pActivity 8.19
- CSF1R (colony stimulating factor 1 receptor): biochemical pActivity 9.1; cellular pActivity 9.11
- FLT3 (fms related receptor tyrosine kinase 3): biochemical pActivity 7.75
- KIT (KIT proto-oncogene, receptor tyrosine kinase): biochemical pActivity 8.46
- NTRK1 (neurotrophic receptor tyrosine kinase 1): biochemical pActivity 7.96

Compound: c-Fms-IN-3
